Organism: Mus musculus
Source: RegNetwork

Targets (2):
Runx1t1, Vsx2

Regulator: Neurod4 (neurogenic differentiation 4)
